methyltransferase activity
Drosophila melanogaster, Gene Ontology annotations

Catalysis of the transfer of a methyl group to an acceptor molecule.

Identifier: GO:0008168
Parent terms: is a transferase activity, transferring one-carbon groups
Child terms with annotated genes: C-methyltransferase activity (6); N-methyltransferase activity (69); O-methyltransferase activity (18); S-methyltransferase activity (4); RNA methyltransferase activity (51); protein methyltransferase activity (68); S-adenosylmethionine-dependent methyltransferase activity (115); DNA-methyltransferase activity (1); 5,10-methylenetetrahydrofolate-dependent methyltransferase activity (1)
Aspect: molecular function
Evidence codes: IBA biological aspect of ancestor; IEA electronic annotation; ISM sequence model; ISS sequence or structural similarity

Genes annotated directly (8):
- bin3 (bicoid-interacting protein 3): enables, IEA; ISS PMID:10717484
- CG1074 (uncharacterized protein): enables, IEA; IBA
- CG18661 (uncharacterized protein): enables, ISM PMID:32350990
- CG2906 (uncharacterized protein): enables, ISM PMID:32350990
- CG33964 (uncharacterized protein): enables, ISM
- jhamt (juvenile hormone acid methyltransferase): enables, IBA
- Mettl4 (Methyltransferase like 4): enables, IEA; IBA
- Mt2 (Methyltransferase 2): enables, IEA; ISS PMID:10518555

Genes annotated directly: enables, IEA (42):
- aft (adrift)
- Art7 (Arginine methyltransferase 7)
- Bhmt (Betaine-homocysteine S-methyltransferase)
- CG10621 (uncharacterized protein)
- CG10909 (uncharacterized protein)
- CG11109 (uncharacterized protein)
- CG11342 (uncharacterized protein)
- CG1239 (uncharacterized protein)
- CG12863 (uncharacterized protein)
- CG13126 (uncharacterized protein)
- CG14100 (uncharacterized protein)
- CG14618 (uncharacterized protein)
- CG14683 (uncharacterized protein)
- CG18048 (uncharacterized protein)
- CG34195 (uncharacterized protein)
- CG3793 (uncharacterized protein)
- CG7137 (uncharacterized protein)
- CG7544 (uncharacterized protein)
- CG8545 (uncharacterized protein)
- CG8939 (uncharacterized protein)
- CG9154 (uncharacterized protein)
- CG9386 (uncharacterized protein)
- CG9643 (uncharacterized protein)
- Cmtr1 (Cap methyltransferase 1)
- Coq5 (Coenzyme Q5)
- csul (capsuleen)
- Dph5 (Diphthamide methyltransferase)
- Fib (Fibrillarin)
- gpp (grappa)
- HemK1 (HemK methyltransferase 1)
- HemK2 (HemK methyltransferase 2)
- l(2)10685 (lethal (2) 10685)
- Mettl5 (Methyltransferase like 5)
- Mrm2 (Mitochondrial rRNA methyltransferase 2)
- Nsun2 (NOP2-Sun domain family, member 2)
- Nsun5 (Nop2/Sun-like domain containing protein 5)
- Ntmt (N-terminal methyltransferase)
- Samtor (S-adenosylmethionine sensor upstream of TORC1)
- Set8 (SET domain containing 8)
- Tgs1 (Trimethylguanosine synthase 1)
- Trm7-32 (tRNA methyltransferase 7-32)
- Trm7-34 (tRNA methyltransferase 7-34)

Further genes annotated to more specific terms (81):
agt, Art1, Art2, Art3, Art4, Art6, Art8, Art9, ash1, CG10584, CG10903, CG10947, CG11474, CG11475, CG11596, CG11837, CG12128, CG12822, CG17219, CG17726, CG17807, CG18596, CG18853, CG2614, CG2921,
CG32152, CG32281, CG33230, CG3337, CG3527, CG3808, CG4045, CG4161, CG4565, CG5013, CG5339, CG7889, CG8067, Coq3, E(z), egg, fid, G9a, Gnmt, ham, Hen1, Hmt4-20, Icmt, Lpt, Mettl2,
Mettl3, mtTFB1, mtTFB2, NSD, Pcmt, Rnmt, rswl, Set1, Set2, Setd3, Smyd3, Smyd4-1, Smyd4-2, Smyd4-3, Smyd4-4, Smyd5, SmydA-1, SmydA-2, SmydA-3, SmydA-4, SmydA-5, SmydA-6, SmydA-7, SmydA-8, SmydA-9,
Su(var)3-9, Trm1, Trmt61, trr, trx, Ts
